# positive regulation of nucleotide-binding oligomerization domain containing 1 signaling pathway

Organism: Sus scrofa
Source: Gene Ontology annotations
Aspect: biological process
Evidence codes: IEA electronic annotation

Any process that activates or increases the frequency, rate, or extent of the nucleotide-binding oligomerization domain containing 1 (NOD1) pathway.

Genes annotated directly (1):
- SLC15A4 (solute carrier family 15 member 4): involved in, IEA

Identifier: GO:0070430
Synonyms: positive regulation of NOD1 signaling pathway; positive regulation of nucleotide-binding oligomerization domain containing 1 signalling pathway
Parent terms: is a positive regulation of nucleotide-binding domain, leucine rich repeat containing receptor signaling pathway; is a regulation of nucleotide-binding oligomerization domain containing 1 signaling pathway
Regulates: positively regulates nucleotide-binding oligomerization domain containing 1 signaling pathway
